GO term: bile acid transmembrane transporter activity
Species: Canis lupus familiaris
Database: Gene Ontology annotations
Description: Enables the transfer of bile acid from one side of a membrane to the other. Bile acids are any of a group of steroid carboxylic acids occurring in bile, where they are present as the sodium salts of their amides with glycine or taurine.
Identifier: GO:0015125
Parent terms: is a carboxylic acid transmembrane transporter activity; is a lipid transmembrane transporter activity
Child terms with annotated genes: bile acid:sodium symporter activity (5); canalicular bile acid transmembrane transporter activity (1); ABC-type bile acid transporter activity (2)
Aspect: molecular function
Evidence codes: IBA biological aspect of ancestor; IEA electronic annotation; IMP mutant phenotype

Genes annotated directly (8):
- SLCO1C1 (solute carrier organic anion transporter family member 1C1): enables, IBA; IEA
- SLC10A1 (solute carrier family 10 member 1): enables, IEA
- ABCB11 (ATP binding cassette subfamily B member 11): enables, IMP PMID:20398791; IEA
- SLC51B (SLC51 subunit beta): contributes to, IEA
- SLCO1B2 (solute carrier organic anion transporter family member 1B2): enables, IBA; IEA
- SLCO2B1 (solute carrier organic anion transporter family member 2B1): enables, IEA
- SLCO1A2 (solute carrier organic anion transporter family member 1A2): enables, IBA; IEA
- SLC51A (solute carrier family 51 member A): contributes to, IEA

Further genes annotated to more specific terms (5):
- SLC10A3 (solute carrier family 10 member 3)
- SLC10A6 (solute carrier family 10 member 6)
- SLC10A4 (solute carrier family 10 member 4)
- ABCC11 (ATP binding cassette subfamily C member 11)
- SLC10A2 (solute carrier family 10 member 2)
